Organism: Homo sapiens
Source: DGIdb

Targets (13):
- APEX1 (apurinic/apyrimidinic endodeoxyribonuclease 1): DTC
- BAZ2B (bromodomain adjacent to zinc finger domain 2B): DTC
- EHMT2 (euchromatic histone lysine methyltransferase 2): DTC
- GLS (glutaminase): DTC
- KDM4A (lysine demethylase 4A): DTC
- L3MBTL1 (L3MBTL histone methyl-lysine binding protein 1): DTC
- MPHOSPH8 (M-phase phosphoprotein 8): DTC
- POLB (DNA polymerase beta): DTC
- POLH (DNA polymerase eta): DTC
- POLI (DNA polymerase iota): DTC
- POLK (DNA polymerase kappa): DTC
- TDP1 (tyrosyl-DNA phosphodiesterase 1): DTC
- WRN (WRN RecQ like helicase): DTC

Compound: CEPHAPIRIN SODIUM
